TGIF1 (TGFB induced factor homeobox 1)
Homo sapiens, TFLink, small-scale evidence

Targets (2):
- SERPINE1 (serpin family E member 1): inferred by curator [TRRUST]; PMID 19524896, 29087512
- SOX3 (SRY-box transcription factor 3): inferred by curator [TRRUST]; PMID 29087512, 22293114
